microRNA set: positive regulation of lateral motor column neuron migration (GO:1902078)
Species: Mus musculus
Database: miEAA, GO Annotations indirect mature

microRNAs (1):
- mmu-miR-200c-3p
